Gene list: positive regulation of cardiac muscle cell apoptotic process
Species: Homo sapiens
Database: Harmonizome dataset GO Biological Process Annotations
Description: Any process that increases the rate or extent of cardiac cell apoptotic process, a form of programmed cell death induced by external or internal signals that trigger the activity of proteolytic caspases whose actions dismantle a cardiac muscle cell and result in its death. (Gene Ontology, GO_0010666)
Link: http://amigo.geneontology.org/amigo/term/GO:0010666
Set type: biological process
Association: gene-biological process associations from curated gene annotations
Measurement: association by literature curation

Genes (7):
FNDC1, HMGCR, TP53, LTK, CAMK2A, TIGAR, CXCR2
